19724859-Table3
Homo sapiens, Harmonizome dataset GeneSigDB Published Gene Signatures

Study: PMID:19724859
Link: http://genesigdb.org/genesigdb/signaturedetail.jsp?signatureId=19724859-Table3
Set type: PubMedID
Association: gene-PubMedID associations by PubMedID of publication reporting gene signature
Measurement: association by data aggregation

Genes (19):
BET1, CNNM3, CSE1L, GALC, GIT1, GLCE, ITPKC, KCTD15, KLK2, LMAN2, METTL3, MRPS17, PBXIP1, PTBP2, SPAG9, SRPRB, VLDLR, ZNF189, ZNF19
